# hydrolase activity, acting on acid anhydrides, in phosphorus-containing anhydrides

Organism: Candida dubliniensis CD36
Source: Gene Ontology annotations
Aspect: molecular function
Evidence codes: IEA electronic annotation

Catalysis of the hydrolysis of any acid anhydride which contains phosphorus.

Genes annotated directly (3):
- CD36_16120 (uncharacterized protein): enables, IEA
- RAD3 (TFIIH/NER complex ATP-dependent 5'-3' DNA helicase subunit): enables, IEA
- RAD5 (DNA helicase): enables, IEA

Further genes annotated to more specific terms (122):
ADP1, AFG1, AFL1, ARF1, ARF3, ATM1, BMS1, BRN1, CAF16, CCC2, CCT2, CCT3, CCT5, CCT6, CCT7, CCT8, CD36_02220, CD36_03060, CD36_04380, CD36_06370, CD36_06590, CD36_12130, CD36_15760, CD36_17110, CD36_20510,
CD36_22910, CD36_25080, CD36_28600, CD36_28780, CD36_28840, CD36_31350, CD36_32210, CD36_33830, CD36_42650, CD36_42960, CD36_45750, CD36_45920, CD36_46260, CD36_46380, CD36_50570, CD36_52040, CD36_54500, CD36_62410, CD36_65180, CD36_70630, CD36_71050, CD36_83200, CD36_84180, CD36_85340, CD36_86130,
CD36_87150, CDC47, CDC54, CDR1, CDR11, CDR2, CDR3, CRP1, CTF18, DCP2, DLH1, DRG1, DYN1, ELF1, ENA2, ENA21, GCD11, GCN20, GDA1, HAM1, HRT2, HST6, KIP2, MCM6, MDL2,
MDR1, MEF2, MLH3, MLT1, MODF, MTG2, ORC4, PIF1, PIM1, PMA1, PMC1, PMR1, PR26, PXA1, PXA2, RAD51, RAS2, RFC1, RFC2, RFC4, RFC5, RHB1, RIX7, RLI1, ROA1,
RPT1, RPT4, RPT5, RPT6, RVB2, SIW14, SMC1, SNQ2, SPF1, SRP101, SRP54, SUP35, TCP1, TEF1, TEF2, YCF1, YCS4, YME1, YOR1, YPT53, YPT7, YTA6

Identifier: GO:0016818
Parent terms: is a hydrolase activity, acting on acid anhydrides
Child terms with annotated genes: pyrophosphatase activity (121); RNA NAD+-cap (NAD+-forming) hydrolase activity (1)
